Organism: Homo sapiens
Source: TFLink, small-scale evidence

Targets (6):
- SRF (serum response factor): chromatin immunoprecipitation assay, inferred by curator [GTRD, ReMap, TRRUST]; PMID 24344135, 29087512, 29126285, 27924024
- PAX3 (paired box 3): inferred by curator [TRRUST]; PMID 21687713, 29087512
- ATP6V0A2 (ATPase H+ transporting V0 subunit a2): inferred by curator [TRRUST]; PMID 15878913, 29087512
- MSLN (mesothelin): chromatin immunoprecipitation assay, electrophoretic mobility shift assay, inferred by curator [GTRD, HTRI, ReMap, TRRUST]; PMID 29126285, 17909009, 27924024, 29087512, 22900683
- NAIP (NLR family apoptosis inhibitory protein): inferred by curator [TRRUST]; PMID 29087512, 23994529
- VEGFA (vascular endothelial growth factor A): chromatin immunoprecipitation assay, inferred by curator [GTRD, TFactS_via_DoRothea]; PMID 12810642, 18952601, 22761861, 27924024, 16288908

Transcription factor: TEAD1 (TEA domain transcription factor 1)
